Organism: Rattus norvegicus
Source: miEAA, GO Annotations indirect mature

microRNAs (22):
rno-let-7a-5p rno-miR-133a-3p rno-miR-133a-5p rno-miR-133b-3p rno-miR-138-5p rno-miR-140-5p rno-miR-141-3p rno-miR-151-5p rno-miR-18a-5p rno-miR-195-5p rno-miR-200a-3p rno-miR-221-3p rno-miR-222-3p rno-miR-24-3p rno-miR-26b-5p rno-miR-29a-3p rno-miR-30c-5p rno-miR-34a-5p rno-miR-542-3p rno-miR-672-5p rno-miR-93-5p rno-miR-9a-5p

microRNA set: positive regulation of cysteine-type endopeptidase activity involved in apoptotic process (GO:0043280)
